# enzyme-linked receptor protein signaling pathway

Organism: Homo sapiens
Source: Gene Ontology annotations
Aspect: biological process
Further genes annotated only to more specific terms: 541
Evidence codes: IBA biological aspect of ancestor; IEA electronic annotation; ISS sequence or structural similarity; TAS traceable author statement

The series of molecular signals initiated by an extracellular ligand binding to a receptor on the surface of the target cell, where the receptor possesses catalytic activity or is closely associated with an enzyme such as a protein kinase, and ending with the regulation of a downstream cellular process, e.g. transcription.

Genes annotated directly (8):
- CD4 (CD4 molecule): involved in, TAS PMID:10358157
- CRK (CRK proto-oncogene, adaptor protein): involved in, IBA; IEA
- CRKL (CRK like proto-oncogene, adaptor protein): involved in, IBA; IEA
- ERBB2 (erb-b2 receptor tyrosine kinase 2): involved in, TAS PMID:9590694
- GP6 (glycoprotein VI platelet): involved in, TAS PMID:9153205
- JAK2 (Janus kinase 2): involved in, ISS
- JAK3 (Janus kinase 3): involved in, ISS
- LRP1 (LDL receptor related protein 1): involved in, ISS (occurs in lung; occurs in smooth muscle cell of the pulmonary artery) PMID:31023188

Genes annotated directly: involved in, IBA (5):
GRAPL CNKSR3 IPCEF1 CNKSR1 CNKSR2

Genes annotated directly: involved in, IEA (8):
- FNTA (farnesyltransferase, CAAX box, subunit alpha)
- MUSK (muscle associated receptor tyrosine kinase)
- DOK7 (docking protein 7)
- FARP1 (FERM, ARH/RhoGEF and pleckstrin domain protein 1)
- LRP4 (LDL receptor related protein 4)
- JAK1 (Janus kinase 1)
- RAC1 (Rac family small GTPase 1)
- AXL (AXL receptor tyrosine kinase)

Identifier: GO:0007167
Synonyms: enzyme linked receptor protein signaling pathway; enzyme linked receptor protein signalling pathway
Parent terms: is a cell surface receptor signaling pathway
Child terms with annotated genes: receptor guanylyl cyclase signaling pathway (12); cell surface receptor protein tyrosine kinase signaling pathway (383); cell surface receptor protein serine/threonine kinase signaling pathway (161); cell surface receptor protein tyrosine phosphatase signaling pathway (6); leukemia inhibitory factor signaling pathway (6)
